GO term: voltage-gated calcium channel activity
Species: Drosophila melanogaster
Database: Gene Ontology annotations
Description: Enables the transmembrane transfer of a calcium ion by a voltage-gated channel. A voltage-gated channel is a channel whose open state is dependent on the voltage across the membrane in which it is embedded.
Identifier: GO:0005245
Synonyms: depolarization-activated voltage gated calcium channel activity; depolarization-activated voltage-gated calcium channel; depolarization-activated voltage-gated calcium channel activity; voltage gated calcium channel activity; voltage-dependent calcium channel activity; voltage-gated calcium ion channel activity
Parent terms: is a calcium channel activity; is a voltage-gated monoatomic cation channel activity
Child terms with annotated genes: high voltage-gated calcium channel activity (3); low voltage-gated calcium channel activity (2)
Aspect: molecular function
Evidence codes: IBA biological aspect of ancestor; IDA direct assay; IEA electronic annotation; IMP mutant phenotype; ISS sequence or structural similarity; NAS non-traceable author statement

Genes annotated directly (8):
- Ca-alpha1D (Ca[2+]-channel protein alpha[[1]] subunit D): enables, NAS PMID:10798390; IMP PMID:23722427; IEA
- Ca-alpha1T (Ca[2+]-channel protein alpha[[1]] subunit T): enables, IEA
- Ca-beta (Ca2+-channel-protein-beta-subunit): enables, IMP PMID:23722427; IEA
- Ca-Ma2d (Ca[2+] channel Muscle-specific alpha2/delta subunit): enables, ISS; IBA
- cac (cacophony): enables, NAS PMID:10798390; IMP PMID:12122048; IMP PMID:16820014; IDA PMID:19004991; 2 more
- CG16868 (uncharacterized protein): enables, IBA
- stj (straightjacket): enables, ISS; IBA
- stol (stolid): enables, IBA
